Organism: Rattus norvegicus
Source: Gene Ontology annotations
Aspect: biological process
Further genes annotated only to more specific terms: 663
Evidence codes: IBA biological aspect of ancestor; IEA electronic annotation; IEP expression pattern; IMP mutant phenotype; ISO sequence orthology; ISS sequence or structural similarity

Genes annotated directly (31):
- Cntn4 (contactin 4): involved in, IEP PMID:8586965
- Nes (nestin): involved in, ISS
- Git2 (GIT ArfGAP 2): involved in, IEA; IBA
- Mdga1 (MAM domain containing glycosylphosphatidylinositol anchor 1): involved in, IEP PMID:15019943
- Smarca1 (SNF2 related chromatin remodeling ATPase 1): acts upstream of or within, ISO | involved in, ISO
- Atxn1 (ataxin 1): involved in, ISS; IBA; ISO
- Reln (reelin): acts upstream of or within, ISO | involved in, ISS
- Ddit4 (DNA-damage-inducible transcript 4): involved in, IMP PMID:21368030
- Zfp335 (zinc finger protein 335): involved in, ISS; IBA; IEA; ISO
- Ier3ip1 (immediate early response 3 interacting protein 1): involved in, ISS
- Ndufs4 (NADH:ubiquinone oxidoreductase subunit S4): acts upstream of or within, ISO | involved in, ISO
- Notch2 (notch receptor 2): involved in, IEP PMID:1295745
- Ufm1 (ubiquitin-fold modifier 1): involved in, ISS; IEA
- Mast1 (microtubule associated serine/threonine kinase 1): involved in, IBA; ISO
- Ppt1 (palmitoyl-protein thioesterase 1): involved in, ISO; ISS PMID:8895569
- Cdk5r1 (cyclin-dependent kinase 5 regulatory subunit 1): involved in, ISS; IBA; ISO
- Atxn1l (ataxin 1 like): involved in, IBA; IEA; ISO
- Ext1 (exostosin glycosyltransferase 1): acts upstream of or within, ISO | acts upstream of or within positive effect, ISO
- Nkx2-1 (NK2 homeobox 1): acts upstream of or within, ISO | involved in, ISO
- Nf1 (neurofibromin 1): acts upstream of or within, ISO | involved in, ISS
- Git1 (GIT ArfGAP 1): involved in, IEA; IBA; ISO
- Hspg2 (heparan sulfate proteoglycan 2): acts upstream of or within, ISO | involved in, IEA
- Ache (acetylcholinesterase): involved in, IEP PMID:20147288
- Tmx2 (thioredoxin-related transmembrane protein 2): involved in, ISS; IBA; IEA; ISO
- Rogdi (rogdi atypical leucine zipper): acts upstream of or within, ISO | involved in, IEA; ISO
- Epha7 (Eph receptor A7): involved in, IEP PMID:7731712; ISS; IEA; ISO
- Grin3a (glutamate ionotropic receptor NMDA type subunit 3A): involved in, IEP PMID:9891978
- Mfsd2a (MFSD2 lysolipid transporter A, lysophospholipid): acts upstream of, ISO | acts upstream of or within, ISO | involved in, IEA
- Rab18 (RAB18, member RAS oncogene family): involved in, ISS
- Chd8 (chromodomain helicase DNA binding protein 8): acts upstream of or within, ISO | involved in, IBA; ISO
- Rab3gap1 (RAB3 GTPase activating protein catalytic subunit 1): involved in, IBA; ISO

Genes annotated directly: involved in, IEA (11):
Nnat, Pou3f2, Foxl3, Pou3f1, Apod, Foxg1, Lama1, Pou3f3, Plxna2, Ece2, Pou3f4

Genes annotated directly: involved in, IBA (25):
- Gsx1 (GS homeobox 1)
- Amigo1 (adhesion molecule with Ig like domain 1)
- Rtn3 (reticulon 3)
- Nrg1 (neuregulin 1)
- Cntn5 (contactin 5)
- Rtn4 (reticulon 4)
- Nfasc (neurofascin)
- Disc1 (DISC1 scaffold protein)
- Sox4 (SRY-box transcription factor 4)
- Cdk5r2 (cyclin-dependent kinase 5 regulatory subunit 2)
- Meis2 (Meis homeobox 2)
- Sox11 (SRY-box transcription factor 11)
- Amigo3 (adhesion molecule with Ig like domain 3)
- Cntn2 (contactin 2)
- Rtn1 (reticulon 1)
- Sox14 (SRY-box transcription factor 14)
- Sct (secretin)
- Vax2 (ventral anterior homeobox 2)
- Rtn2 (reticulon 2)
- Noto (notochord homeobox)
- Pax4 (paired box 4)
- Sox3 (SRY-box transcription factor 3)
- Cntn1 (contactin 1)
- Amigo2 (adhesion molecule with Ig like domain 2)
- Pbx4 (PBX homeobox 4)

Genes annotated directly: involved in, ISS; IEA; ISO (5):
- Cdk5rap2 (CDK5 regulatory subunit associated protein 2)
- Matcap1 (microtubule associated tyrosine carboxypeptidase 1)
- Arnt2 (aryl hydrocarbon receptor nuclear translocator 2)
- Slc6a17 (solute carrier family 6 member 17)
- Ufc1 (ubiquitin-fold modifier conjugating enzyme 1)

Genes annotated directly: involved in, IEA; ISO (18):
Macrod2, Anapc7, Tbc1d23, Dscaml1, Maco1, Afg2a, Shroom4, Aim2, Kdm4b, Bptf, Col4a1, Abcb6, Nipbl, Adgrg1, Dmbx1, Plxnb2, Prox1, Setd1a

Genes annotated directly: acts upstream of or within, ISO (91):
- Kif21b (kinesin family member 21B)
- Sphk2 (sphingosine kinase 2)
- Hesx1 (HESX homeobox 1)
- Dipk1c (divergent protein kinase domain 1C)
- Gli3 (GLI family zinc finger 3)
- Bbs7 (Bardet-Biedl syndrome 7)
- Sphk1 (sphingosine kinase 1)
- Herc1 (HECT and RLD domain containing E3 ubiquitin protein ligase family member 1)
- Atoh1 (atonal bHLH transcription factor 1)
- Cxcl12 (C-X-C motif chemokine ligand 12)
- Cwh43 (cell wall biogenesis 43 C-terminal homolog)
- Flvcr2 (FLVCR choline and putative heme transporter 2)
- Rpgrip1l (Rpgrip1-like)
- Gabrb3 (gamma-aminobutyric acid type A receptor subunit beta 3)
- C2cd3 (C2 domain containing 3 centriole elongation regulator)
- Tulp3 (TUB like protein 3)
- S1pr1 (sphingosine-1-phosphate receptor 1)
- Ift88 (intraflagellar transport 88)
- Dnaaf3 (dynein, axonemal, assembly factor 3)
- Foxc1 (forkhead box C1)
- Met (MET proto-oncogene, receptor tyrosine kinase)
- Dclk1 (doublecortin-like kinase 1)
- Stk36 (serine/threonine kinase 36)
- Hmx3 (H6 family homeobox 3)
- Hydin (Hydin, axonemal central pair apparatus protein)
- Odad4 (outer dynein arm docking complex subunit 4)
- Apaf1 (apoptotic peptidase activating factor 1)
- Ints15 (integrator complex subunit 15)
- Aspm (assembly factor for spindle microtubules)
- Negr1 (neuronal growth regulator 1)
- Large1 (LARGE xylosyl- and glucuronyltransferase 1)
- Atm (ATM serine/threonine kinase)
- B3glct (beta 3-glucosyltransferase)
- Bcr (BCR activator of RhoGEF and GTPase)
- Id4 (inhibitor of DNA binding 4)
- Vps13b (vacuolar protein sorting 13 homolog B)
- Ift172 (intraflagellar transport 172)
- Pomk (protein-O-mannose kinase)
- Bmi1 (BMI1 proto-oncogene, polycomb ring finger)
- Irs2 (insulin receptor substrate 2)
- Abr (ABR activator of RhoGEF and GTPase)
- Cfap43 (cilia and flagella associated protein 43)
- Brca2 (BRCA2, DNA repair associated)
- Hmx2 (H6 family homeobox 2)
- Six3 (SIX homeobox 3)
- Grhl2 (grainyhead-like transcription factor 2)
- Epor (erythropoietin receptor)
- Nr2e1 (nuclear receptor subfamily 2, group E, member 1)
- Alk (ALK receptor tyrosine kinase)
- Lhx2 (LIM homeobox 2)
- Fkrp (fukutin related protein)
- Nodal (nodal growth differentiation factor)
- Dip2c (Dip2 acetate--CoA ligase C)
- Pomgnt1 (protein O-linked mannose N-acetylglucosaminyltransferase 1 (beta 1,2-))
- Cers1 (ceramide synthase 1)
- Htt (huntingtin)
- Gsx2 (GS homeobox 2)
- Kcnq2 (potassium voltage-gated channel subfamily Q member 2)
- Drc2 (dynein regulatory complex subunit 2)
- Ncoa6 (nuclear receptor coactivator 6)
- Esr2 (estrogen receptor 2)
- Med1 (mediator complex subunit 1)
- Mecp2 (methyl CpG binding protein 2)
- Nme7 (NME/NM23 family member 7)
- Aatk (apoptosis-associated tyrosine kinase)
- Dcx (doublecortin)
- Septin4 (septin 4)
- Fktn (fukutin)
- B4galt2 (beta-1,4-galactosyltransferase 2)
- Ccdc39 (coiled-coil domain 39 molecular ruler complex subunit)
- Dmxl2 (Dmx-like 2)
- Wdr47 (WD repeat domain 47)
- Rax (retina and anterior neural fold homeobox)
- Stxbp3 (syntaxin binding protein 3)
- Ak7 (adenylate kinase 7)
- Nf2 (NF2, moesin-ezrin-radixin like (MERLIN) tumor suppressor)
- Fgfr1 (Fibroblast growth factor receptor 1)
- Psen1 (presenilin 1)
- Immp2l (inner mitochondrial membrane peptidase subunit 2)
- Ulk4 (unc-51 like kinase 4)
- Nog (noggin)
- Myh10 (myosin heavy chain 10)
- Igf1r (insulin-like growth factor 1 receptor)
- Unc5c (unc-5 netrin receptor C)
- Slc7a11 (solute carrier family 7 member 11)
- Ntf3 (neurotrophin 3)
- Selenop (selenoprotein P)
- Drc4 (dynein regulatory complex subunit 4)
- Arl6 (ARF like GTPase 6)
- Napa (NSF attachment protein alpha)
- Prkdc (protein kinase, DNA-activated, catalytic subunit)

Genes annotated directly: involved in, ISO (33):
Brinp1 Capn15 Ccdc141 Cic Cited1 Cln5 Ctns Dhx37 Diaph1 Dnajc30 Eomes Foxj1 Foxr1 Gpr158 Hsd17b7 Kcna1 Macroh2a2 Map1s Mink1 Nfib Nfix Pcdh18 Ptch1 Ptpn11 Qars1
Robo2 Scyl2 Slc1a1 Svbp Tgfbr2 Tubgcp2 Ugp2 Zic1

Genes annotated directly: involved in, ISS; ISO (9):
- Slc23a1 (solute carrier family 23 member 1)
- Hes5 (hes family bHLH transcription factor 5)
- Eml1 (EMAP like 1)
- Smg9 (SMG9 nonsense mediated mRNA decay factor)
- Cx3cr1 (C-X3-C motif chemokine receptor 1)
- Sox6 (SRY-box transcription factor 6)
- Bglap (bone gamma-carboxyglutamate protein)
- Utp3 (UTP3, small subunit processome component)
- Bag6 (BAG cochaperone 6)

Genes annotated directly: acts upstream of or within, ISO | involved in, IBA (6):
- Emx2 (empty spiracles homeobox 2)
- Jhy (junctional cadherin complex regulator)
- Emx1 (empty spiracles homeobox 1)
- Cxcr4 (C-X-C motif chemokine receptor 4)
- Vax1 (ventral anterior homeobox 1)
- Pax6 (paired box 6)

GO term: brain development
The process whose specific outcome is the progression of the brain over time, from its formation to the mature structure. Brain development begins with patterning events in the neural tube and ends with the mature structure that is the center of thought and emotion. The brain is responsible for the coordination and control of bodily activities and the interpretation of information from the senses (sight, hearing, smell, etc.).
Identifier: GO:0007420
Parent terms: is a animal organ development; part of central nervous system development; part of head development
Child terms with annotated genes: ventricular system development (36); trigeminal sensory nucleus development (6); forebrain development (595); midbrain development (53); hindbrain development (228); midbrain-hindbrain boundary development (9); brain segmentation (3); brain morphogenesis (47)
